EPS8L2 (Homo sapiens): relations recorded in MSigDB transcription factor motif sets

EPS8L2 has its expression controlled by DBP; ESRRA; ETS2; FOXA1; SF1; SP1.